GroES (chaperonin 10)-like
Homo sapiens, Harmonizome dataset InterPro Predicted Protein Domain Annotations

Link: https://www.ebi.ac.uk/interpro/entry/IPR011032
Set type: protein domain
Association: protein-protein domain associations by sequence similarity to domain signatures
Measurement: association by computational motif search

Genes (20):
ADH7, SORD, HSPE1, TP53I3, ADH6, CRYZ, ADH1A, RTN4IP1, VAT1L, FASN, PTGR3, VAT1, ADH1B, ADH4, ADH5, PTGR1, CRYZL1, MECR, ADH1C, PTGR2
